Organism: Drosophila melanogaster
Source: Gene Ontology annotations
Aspect: biological process
Evidence codes: IEA electronic annotation

Genes annotated directly (1):
- nwk (nervous wreck): involved in, IEA

Further genes annotated to more specific terms (30):
Rok, mlt, Jupiter, chb, msps, Tm2, Fhos, dia, IRSp53, hep, nod, CG43658, RhoGEF4, spas, Vrp1, CG10376, Abi, CG1674, DAAM, Naus, SCAR, Cortactin, Mnat9, mora, Nedd4,
mv, p38b, Mms19, sals, Whamy

GO term: positive regulation of supramolecular fiber organization
Any process that activates or increases the frequency, rate or extent of supramolecular fiber organization.
Identifier: GO:1902905
Parent terms: is a positive regulation of cellular component organization; is a regulation of supramolecular fiber organization
Regulates: positively regulates supramolecular fiber organization
Child terms with annotated genes: positive regulation of actin filament polymerization (7); positive regulation of microtubule polymerization (8); positive regulation of microtubule depolymerization (2); positive regulation of actin filament bundle assembly (8); positive regulation of actin nucleation (5); positive regulation of sarcomere organization (2); positive regulation of cardiac myofibril assembly (1)
